Organism: Homo sapiens
Source: Rat Genome Database disease ontology annotations
Evidence codes: IAGP association of genotype and phenotype; IDA direct assay; IEP expression pattern; ISO sequence orthology

Genes annotated directly (12):
- CREBBP (CREB binding lysine acetyltransferase): IAGP from ClinVar PMID:25741868
- HFE (homeostatic iron regulator): IAGP from ClinVar PMID:25741868
- COL4A5 (collagen type IV alpha 5 chain): IAGP from ClinVar PMID:10094548
- KMT2D (lysine methyltransferase 2D): IAGP from ClinVar PMID:21280141
- GNAS (GNAS complex locus): IAGP from ClinVar PMID:21525160
- MAGEL2 (MAGE family member L2): IAGP from ClinVar PMID:25473036
- TUBB3 (tubulin beta 3 class III): IAGP from ClinVar PMID:25741868
- PLA2G2A (phospholipase A2 group IIA): susceptibility, IAGP PMID:20463618
- CRP (C-reactive protein): treatment, ISO PMID:15645239
- IL27 (interleukin 27): IEP PMID:22766719; ISO PMID:31818960
- CAMP (cathelicidin antimicrobial peptide): ameliorates, IDA PMID:15645239
- RNASEH2A (ribonuclease H2 subunit A): IAGP from ClinVar PMID:21454563; IAGP from ClinVar PMID:25741868

Disease: Neonatal Sepsis
Blood infection that occurs in an infant younger than 90 days old. Early-onset sepsis is seen in the first week of life and most often appears within 24 hours of birth. Late-onset occurs after 1 week and before 3 months of age.
Identifier: DOID:9001934
Synonyms: Neonatal Early-Onset Sepses; Neonatal Early Onset Sepsis; Neonatal Late-Onset Sepses; Neonatal Late Onset Sepsis; Neonatal Sepses
Parent terms: is a Infant, Newborn, Diseases; is a Sepsis
